# ZNF280C (zinc finger protein 280C)

Organism: Homo sapiens
Source: ChEA3 tissue library, muscle
Content: genes co-expressed with the factor in samples of this tissue

Co-expressed genes (300):
SENP1, AP3M1, BRWD3, KIF2A, AQR, PAPOLA, PHF6, CEP290, SUPT20H, CSTF3, DCAF17, ZSCAN12, PLEKHA8, SMARCAD1, HACD3, ZNF286A, WNK3, REST, CBL, RP11-382A20.3, RBBP9, TRIM33, CCDC14, FRS2, SMARCA5,
MYO6, ZNF738, GXYLT1, NSD3, ZNF260, SMARCC1, FUBP1, TMEM41B, CAND1, THOC2, ZSWIM6, QSER1, CEP78, CPSF3, TAF2, NUP50, PKN2, FAM234B, KIAA0753, BBX, RIMOC1, PIK3C2A, ZNF280B, PRR14L, SLC36A4,
CTDSPL2, DHX15, DIS3, SELENOI, SACM1L, NFXL1, CAPRIN1, ETNK1, CBX5, E2F5, MAPK1IP1L, PRPF40A, CSNK1G3, APPBP2, G2E3, TPR, RBBP8, NRAS, SLC39A10, ZDHHC13, TASOR, SLC35B4, LRCH2, SUCO, CEP120,
SIKE1, CCNT2, TCERG1, ZKSCAN8, PTBP3, CASK, HACE1, TOPORS, HEATR1, CCNJ, USP51, RBM12, CNOT1, RAD18, MEX3C, CCDC88A, C18orf54, TENT4B, TOPBP1, CCDC6, AFF2, JADE3, CEP57, UBXN7, GOLGB1,
MTMR2, MYEF2, PANK3, TRPC1, ARL13B, PBRM1, DOCK7, BCLAF1, LPGAT1, ALG13, ZNF730, SUZ12, SLC31A1, PHTF1, ATP11B, YWHAZ, DMTF1, FNDC3A, AFF4, ALG8, SPIN4, PRKCI, DDX18, AKAP11, RP11-722G7.1,
KNTC1, TANC2, HDX, SS18, ASB7, RSF1, MIB1, ZNF28, TXLNG, TTC3, GPATCH2, EYA3, FAF2, AMMECR1, ELOVL6, HSD17B12, ZNF155, RPL5, SUV39H2, EIF4G2, MANEA, WDHD1, TDP1, CHML, CNOT6,
IGF2BP3, CCNT1, SUPT3H, NEMP2, TOM1L1, NECAP1, MSH6, CCNC, ARID4B, SMAD5, KDM5B, N4BP2, CPAP, BBS7, ZNF449, SF3B1, USP6NL, DDX52, PHF14, BAZ1A, FAM76B, CSRNP3, PDS5A, MOB1A, ATF2,
PAPOLG, CEP162, WDR41, AP3B1, LRRC40, SALL1, LZTFL1, APAF1, SRPK2, BRIP1, SLC10A7, RANBP17, MIS18BP1, GMPS, RAB2B, ABI2, LRRCC1, PTPN13, TRIM59, CSNK2A2, SHTN1, C21orf91, TPGS2, WASF1, CREB1,
PIBF1, STIL, DIMT1, KLHL42, CDC23, U2SURP, GDI2, ATP11C, POLI, ZNF134, CPSF6, ZFR, SRSF11, ZFC3H1, MASTL, LCA5, RCN2, ELOVL4, CEP135, TJP1, PPAT, ROCK1, CFAP97, PIP4K2A, EIF2S3,
ZC3H14, WDR11, DPY19L1, RNGTT, PAXBP1, MTX3, TMEM260, CEP170, MAP9, EDRF1, SMARCA1, WRN, PDCD6IP, BMP2K, DCUN1D4, DDX10, COPB2, SMC6, GMCL1, ITCH, SOCS4, CDK12, SMC3, RTKN2, ECT2,
SASS6, KIAA1586, RP2, LEMD3, ZMYM1, HNRNPC, NUP155, FER, RBM26, SEPTIN3, SGPL1, TMTC3, IFT56, ALDH7A1, TICRR, KIF3A, FIP1L1, SCYL2, XRN2, ZNF184, SLC30A6, CCSAP, ATF6, ABCE1, CEP152,
NUDT21, BRCA2, ATAD5, PAICS, ZNF525, HMGXB4, PRRC2C, BTG3, RAD54B, GSTCD, DPY19L3, SUPT16H, TCF12, C5orf15, ERI1, CEP295, PPHLN1, RAB11A, KIF18A, SPIN1, IPO9, RAD51AP1, POT1, PMS1, VIRMA
